# Fully activated dendritic cell, Peripheral blood

Organism: Homo sapiens
Source: CellMarker 2.0
Tissue: Peripheral blood
Condition: normal

Marker genes (1):
- CD14 (CD14 molecule): experiment (PMID 31316520)

Papers: Re-expression of CD14 in Response to a Combined IL-10/TLR Stimulus Defines Monocyte-Derived Cells With an Immunoregulatory Phenotype. Frontiers in immunology 2019 (PMID 31316520)
